positive regulation of receptor recycling
Macaca mulatta, Gene Ontology annotations

Any process that activates or increases the frequency, rate or extent of receptor recycling.

Identifier: GO:0001921
Synonyms: up regulation of receptor recycling; up-regulation of receptor recycling; upregulation of receptor recycling
Parent terms: is a regulation of receptor recycling; is a positive regulation of macromolecule metabolic process; is a positive regulation of signaling
Regulates: positively regulates receptor recycling
Aspect: biological process
Evidence codes: IEA electronic annotation

Genes annotated directly: involved in, IEA (9):
- ECE1 (endothelin converting enzyme 1)
- RAMP3 (receptor activity modifying protein 3)
- A0A1D5QGH4
- ANXA2 (annexin A2)
- SNCA (synuclein alpha)
- POPDC1 (popeye domain cAMP effector 1)
- PSEN1 (presenilin 1)
- NSF (N-ethylmaleimide sensitive factor, vesicle fusing ATPase)
- INPP5F (inositol polyphosphate-5-phosphatase F)
